Disease: Primary Graft Dysfunction
Species: Mus musculus
Database: Rat Genome Database disease ontology annotations
Description: A form of ischemia-reperfusion injury occurring in the early period following transplantation. Significant pathophysiological changes in MITOCHONDRIA are the main cause of the dysfunction. It is most often seen in the transplanted lung, liver, or kidney and can lead to GRAFT REJECTION.
Identifier: DOID:9006709
Parent terms: is a Reperfusion Injury; is a Transplant Rejection
Evidence codes: IMP mutant phenotype; ISO sequence orthology

Genes annotated directly (12):
- Ccn2 (cellular communication network factor 2): exacerbates, ISO PMID:19921985
- Cd40lg (CD40 ligand): treatment, IMP PMID:12244161
- Gata2 (GATA binding protein 2): ISO from CTD PMID:28569748
- Gpx3 (glutathione peroxidase 3): treatment, ISO PMID:29290803
- Icam1 (intercellular adhesion molecule 1): treatment, ISO PMID:10666412; ISO PMID:22617707
- Il10 (interleukin 10): treatment, ISO PMID:21911153
- Npy (neuropeptide Y): ISO PMID:18981110
- Pf4 (platelet factor 4): ameliorates, ISO PMID:24986443
- Selp (selectin, platelet): ISO from CTD PMID:28569748
- Senp1 (SUMO1/sentrin specific peptidase 1): ISO from CTD PMID:28569748
- Tnf (tumor necrosis factor): treatment, ISO PMID:18972563
- Vcam1 (vascular cell adhesion molecule 1): ISO from CTD PMID:28569748
